# septum transversum non-hepatic component

Organism: Mus musculus
Source: Alliance of Genome Resources curated wild-type expression
Aspect: anatomical structure

Genes expressed here (1):
- Pitx2 (paired-like homeodomain transcription factor 2): (TS20, knock-in reporter) PMID:17166778

Identifier: EMAPA:16320
Parent terms: part of septum transversum
